positive regulation of exosomal secretion
Rattus norvegicus, Gene Ontology annotations

Any process that activates or increases the frequency, rate or extent of exosomal secretion.

Identifier: GO:1903543
Synonyms: positive regulation of exosomal secretory pathway; positive regulation of extracellular vesicular exosome secretion; positive regulation of secretion of exosome; up regulation of exosomal secretion; up regulation of exosomal secretory pathway; up regulation of extracellular vesicular exosome secretion
Parent terms: is a positive regulation of cellular component biogenesis; is a positive regulation of exocytosis; is a regulation of exosomal secretion
Regulates: positively regulates exosomal secretion
Aspect: biological process
Evidence codes: IEA electronic annotation; IMP mutant phenotype; ISO sequence orthology

Genes annotated directly (2):
- Myo5b (myosin Vb): involved in, IMP PMID:18984164
- Smpd3 (sphingomyelin phosphodiesterase 3): involved in, IMP (occurs in fibroblast of cardiac tissue) PMID:24743145

Genes annotated directly: involved in, ISO (10):
Vps4b, Sdcbp, Vps4a, Hgs, Rab7a, Ube2m, Chmp2a, Pdcd6ip, Sdc1, Tsg101

Genes annotated directly: involved in, IEA; ISO (4):
- Atp13a2 (ATPase cation transporting 13A2)
- Sdc4 (syndecan 4)
- Snf8 (SNF8 subunit of ESCRT-II)
- Stam (signal transducing adaptor molecule)
